SHANK2
Homo sapiens, miEAA, miRTarBase mature

microRNAs (10):
hsa-miR-4667-3p, hsa-miR-6756-3p, hsa-miR-4646-3p, hsa-miR-1307-3p, hsa-miR-4469, hsa-miR-3127-3p, hsa-miR-155-5p, hsa-miR-4433b-5p, hsa-miR-1470, hsa-miR-4433a-5p
